Organism: Homo sapiens
Source: miEAA, miRWalk Pathways mature

microRNAs (65):
hsa-let-7a-5p, hsa-let-7b-5p, hsa-let-7c-5p, hsa-let-7f-5p, hsa-miR-1-3p, hsa-miR-100-5p, hsa-miR-101-3p, hsa-miR-1226-3p, hsa-miR-124-3p, hsa-miR-125b-5p, hsa-miR-128-3p, hsa-miR-130b-3p, hsa-miR-142-3p, hsa-miR-148a-3p, hsa-miR-155-5p, hsa-miR-15b-5p, hsa-miR-17-3p, hsa-miR-17-5p, hsa-miR-181a-5p, hsa-miR-186-5p, hsa-miR-18a-3p, hsa-miR-193b-3p, hsa-miR-197-3p, hsa-miR-199a-3p, hsa-miR-199a-5p,
hsa-miR-200c-3p, hsa-miR-203a-3p, hsa-miR-221-3p, hsa-miR-224-5p, hsa-miR-23b-3p, hsa-miR-24-2-5p, hsa-miR-26b-5p, hsa-miR-27a-3p, hsa-miR-27b-3p, hsa-miR-28-5p, hsa-miR-301a-3p, hsa-miR-30a-5p, hsa-miR-30c-5p, hsa-miR-31-5p, hsa-miR-3200-3p, hsa-miR-320a-3p, hsa-miR-320b, hsa-miR-324-3p, hsa-miR-331-3p, hsa-miR-335-5p, hsa-miR-34a-5p, hsa-miR-375-3p, hsa-miR-423-5p, hsa-miR-424-5p, hsa-miR-425-5p,
hsa-miR-455-3p, hsa-miR-484, hsa-miR-497-5p, hsa-miR-505-3p, hsa-miR-505-5p, hsa-miR-598-3p, hsa-miR-615-3p, hsa-miR-671-5p, hsa-miR-7-5p, hsa-miR-766-3p, hsa-miR-769-5p, hsa-miR-9-5p, hsa-miR-92a-3p, hsa-miR-92b-3p, hsa-miR-93-3p

microRNA set: WP2197 Endothelin
